Set: TG(20:5(5Z,8Z,11Z,14Z,17Z)/18:3(9Z,12Z,15Z)/22:6(4Z,7Z,10Z,13Z,16Z,19Z))[iso6]
Species: Homo sapiens
Database: Harmonizome dataset HMDB Metabolites of Enzymes
Link: http://www.hmdb.ca/metabolites/HMDB10541
Set type: metabolite
Association: protein-metabolite associations by manual literature curation
Measurement: association by literature curation

Genes (26):
- LIPG (lipase G, endothelial type)
- CEL (carboxyl ester lipase)
- GPAT3 (glycerol-3-phosphate acyltransferase 3)
- MGLL (monoglyceride lipase)
- LIPC (lipase C, hepatic type)
- LIPF (lipase F, gastric type)
- LIPE (lipase E, hormone sensitive type)
- PNPLA2 (patatin like domain 2, triacylglycerol lipase)
- LPL (lipoprotein lipase)
- PLIN4 (perilipin 4)
- PNLIPRP1 (pancreatic lipase related protein 1)
- PNLIP (pancreatic lipase)
- APOC2 (apolipoprotein C2)
- MOGAT1 (monoacylglycerol O-acyltransferase 1)
- P4HB (prolyl 4-hydroxylase subunit beta)
- MTTP (microsomal triglyceride transfer protein)
- DGAT2 (diacylglycerol O-acyltransferase 2)
- MOGAT2 (monoacylglycerol O-acyltransferase 2)
- PNPLA4 (patatin like domain 4, phospholipase and triacylglycerol lipase)
- PLB1 (phospholipase B1)
- CES1 (carboxylesterase 1)
- PNLIPRP2 (pancreatic lipase related protein 2 (gene/pseudogene))
- PNLIPRP3 (pancreatic lipase related protein 3)
- PNPLA3 (patatin like domain 3, 1-acylglycerol-3-phosphate O-acyltransferase)
- MOGAT3 (monoacylglycerol O-acyltransferase 3)
- DGAT1 (diacylglycerol O-acyltransferase 1)
